Organism: Homo sapiens
Source: Enrichr library Rummagene signatures
Set type: gene sets mined from supplementary tables of open-access papers
Resource: https://rummagene.com/

Labelled up (513):
TDO2, BCHE, INSIG2, EDEM1, MFN1, PCDH11Y, MTTP, POLE, LRMDA, GRAMD1B, NOTCH3, ACACA, ABCF2, PSMB6, DGKB, INHBE, CTDSP2, LDLR, SFRP5, FLVCR2, PAXIP1, DPP7, FRRS1, LAMB1, ARIH1,
KIF13B, TBC1D30, DLL1, PRKG2, ASS1, ODC1, MCOLN2, SLC7A2, ARCN1, METTL27, CASP14, AARS1, PHGDH, VMP1, GNAI1, RAPH1, NUP85, RNF167, BECN1, FTH1, SRC, XPOT, PKD1L2, EGR4, AGPS,
WNK1, NRXN3, RBM25, SLC4A1, PDPK1, NRSN1, HSP90AA4P, AGMO, ULK2, LZTR1, BCKDHA, MICALL2, PLA2G6, DNAH3, STK38L, UBA52, TBX2, SYTL3, SEC31A, H2BC13, CANX, MYLK, CNKSR3, DGKI, CHAC1,
TIA1, PGLYRP1, CARS1, TRAF5, GLIPR2, ITPKB, SOCS7, SLC16A9, ST13P4, CSNK1G1, HYOU1, ASPG, NLGN4Y, ACVR1, ATP11B, ESPN, TESK2, FANK1, IARS1, PGAP2, ACP2, SQSTM1, PCDH18, PTPRQ, BCL3,
SLC6A5, SIL1, SSR4, CTNS, ARHGAP44, FBXO10, CTSC, DDC, METTL17, GLI3, ST13, ELOVL7, GRID1, DHDH, EGFR, SLC47A2, ANK3, TCAF2, RTP3, NFAT5, LIPF, GABRB3, DARS1, ETNPPL, CRISPLD1,
REEP6, PTPRD, NACC2, XPR1, A4GNT, OSBPL6, SLC15A4, KCNC2, CACNA1H, CUX1, ZAN, TMEM41A, GALNT1, SART1, ROR1, DNAJA3, TLCD4, GRIN2A, HSP90B2P, LRRK2, HSPA5, CTBP2, PCF11, SLC8A1, EPRS1,
UNK, KIDINS220, SLC6A19, JRK, PLG, CELSR1, MIER3, NARS1, MDN1, ATP2A2, CNP, GATM, HPGDS, RNF130, PTF1A, PCDH11X, CRELD1, CYP2R1, THRB, MFSD2A, GRIA1, ABCA1, ACTG1, YTHDF2, ATP7A,
FAR1, CLSTN1, SLC46A1, EIF2S1, NFX1, CYP2F1, DACH1, EIF2AK3, DCDC2, PCDH1, TEX2, ANKRD28, TNXB, SRCAP, CCNB2, SLC6A6, MCM7, SLC46A3, AHNAK, GPRIN1, TBC1D13, ARF1, DNAJC1, PROM1, PLPP1,
GDPGP1, PCSK2, MTHFR, L3HYPDH, PRKAR2A, ACP6, NKD2, TRPV5, TGFBI, CREB3L1, PRDM8, FZD5, SCYL2, SOAT1, STAC2, NT5C2, KY, PCK1, TGFB1I1, BDH1, SYT15, AGBL2, PTPRT, POGK, HAAO,
NOL4L, CEP164, FOXRED1, CAPN9, SLC17A6, MPV17L2, SUSD2, DRC9, PROX1, HEMK1, CAPN5, CELF4, SREBF2, GAS2L1, RAPGEF4, ATP2B2, TCAF2C, MYCBP2, DDHD2, WDR75, TRAF6, MUC2, RRM2, DDR1, BMP1,
DHX8, PGLYRP3, HSPA8, NOTCH1, CYP2F2P, SMPDL3B, DCLK2, DNAJB8, KIF26B, FUCA2, KLK13, CACTIN, FZD4, TSPAN6, PLA2G15, HAO1, UBASH3B, EHMT2, NUP210, SEMA4A, TRAF2, ZMYM1, BIRC2, DUSP10, HELZ,
HSP90B1, C2CD3, CPNE5, DDR2, SLC26A5, FGFRL1, B3GALT1, SLC22A6, RHBDF1, CAD, CNNM2, BDP1, BMS1, NPR2, TFAP2D, TRPM7, CEP350, TUBA8, AHCY, PAX6, TSPAN3, SMARCAD1, MBOAT2, SRR, RBCK1,
DGKZ, AGPAT3, DLL4, VARS1, MT-CO2, FKBP4, SIX1, GTPBP2, GAA, PXK, MYCBPAP, BEST1, ACMSD, PIM1, PLB1, ABI2, DOK3, HCN1, TMC5, RUNDC1, KCNQ1, PI16, PRPF8, SLC23A1, TUBA1A,
LRIG3, GUCY1B1, FBN2, HMCN1, KIF1A, TIMM44, GRM5, SLC25A1, RAD54L2, BIRC3, ELOVL4, RASGRF1, MFSD8, PAM, FARSB, PHACTR4, ABCF2-H2BK1, PGAM5, SLC4A11, TNXA, HDHD5, MAP3K1, PLA2G3, HNRNPA2B1, SYT15B,
SLC35E1, RMDN1, FBXO32, ISL1, INSR, SLC8B1, CYP2B6, TENM2, CLN8, UNC13B, FMO1, BTAF1, ADIPOR2, ADA, SLC16A4, RFC1, SLC66A1, PNPLA2, SMOX, SCRT1, SKI, ACE, TRPM3, CELF2, CYP2C18,
LNX2, ASCC3, GLUL, SETMAR, RYK, ERMP1, SNX14, KNDC1, DNAJC3, PTCH1, SPNS1, HSP90AA1, CD151, SURF4, RPS6KA3, DDX3Y, HTR2A, ZCRB1, ITPR3, PHYHD1, SLC20A1, CPA2, CREBRF, NISCH, LEF1,
CTPS1, PSAP, ST13P5, FTMT, TYMP, PRSS12, ATP2B3, CEPT1, PAH, AFDN, FYN, TJP1, GRM3, SLC16A12, ZDHHC5, ZBED5, PPP2R5D, MFN2, AGTPBP1, PRPF40A, MANF, PRKAR1A, CLIC4, B4GALT1, TTC17,
SLC22A5, NADK, ACSBG2, TMEM165, SLC35F2, SLC25A24, PLEKHG6, PXDN, KCNA2, UGCG, ARAP1, PSMD2, VPS13D, APMAP, NCAPG, CERK, DNAH10, TRAF3, ACTN2, SLC13A3, ZMIZ2, SMAD4, STAT5A, MIOX, PANK1,
ZNFX1, GGACT, HUNK, IDH1, HID1, CERS2, GNL3L, TMPRSS15, FOXA1, SLC23A2, SLC38A7, RAB43, MAT1A, GCLM, SLIT3, ATP2B4, FRMD6, MGLL, NPR1, HDLBP, SDR9C7, SLC6A1, LGR6, MARK2, CELA1,
ZYG11B, RIN2, LAMA1, NUCB1, RAB9B, ENPEP, DDX17, SESN1, CABIN1, LAMC1, OTOF, PDPK2P, PDE4D, PANX2, ETV6, SCLT1, TUFM, UBB, GPR137B, PCDHAC2, MRE11, ZW10, BIRC6, SLC47A1, SLC39A1,
MAT2A, PSKH1, NLGN4X, OSBPL2, RXFP2, DUT, NOTCH4, SMTN, ABCC1, EZR, CMA1, SLC5A7, CALR

Set: PMC9249923-41467 2022 31385 MOESM7 ESM.xlsx-S4b 842 apobM UP-uniprot Id Human
Study: PMC9249923
